# Tom1l2 (target of myb1-like 2 (chicken))

Organism: Mus musculus
Source: TransmiR v3, ChIP-seq

Level 1: binding at a predicted promoter (159):
mmu-mir-101c mmu-mir-103-1 mmu-mir-1191a mmu-mir-1199 mmu-mir-12180 mmu-mir-12185 mmu-mir-12186 mmu-mir-12188 mmu-mir-12193 mmu-mir-12196 mmu-mir-12201 mmu-mir-12202 mmu-mir-12205 mmu-mir-12206 mmu-mir-1231 mmu-mir-130c mmu-mir-138-2 mmu-mir-139 mmu-mir-146b mmu-mir-151 mmu-mir-15b mmu-mir-16-2 mmu-mir-1668 mmu-mir-185 mmu-mir-188
mmu-mir-1892 mmu-mir-1896 mmu-mir-1907 mmu-mir-1936 mmu-mir-193b mmu-mir-1941 mmu-mir-1942 mmu-mir-1945 mmu-mir-1951 mmu-mir-1954 mmu-mir-1962 mmu-mir-1970b mmu-mir-1970c mmu-mir-203 mmu-mir-203b mmu-mir-21c mmu-mir-22 mmu-mir-23a mmu-mir-24-2 mmu-mir-26a-1 mmu-mir-27a mmu-mir-2861 mmu-mir-3060 mmu-mir-3064 mmu-mir-3065
mmu-mir-3074-2 mmu-mir-3079 mmu-mir-3081 mmu-mir-3082 mmu-mir-3083b mmu-mir-3084-1 mmu-mir-3084-2 mmu-mir-3086 mmu-mir-3100 mmu-mir-3103 mmu-mir-320 mmu-mir-326 mmu-mir-338 mmu-mir-339 mmu-mir-342 mmu-mir-3473e mmu-mir-350 mmu-mir-3569 mmu-mir-362 mmu-mir-365-1 mmu-mir-378a mmu-mir-3960 mmu-mir-3971 mmu-mir-466j mmu-mir-491
mmu-mir-497b mmu-mir-500 mmu-mir-501 mmu-mir-5103 mmu-mir-5104b mmu-mir-5106 mmu-mir-5113 mmu-mir-5124a mmu-mir-5129 mmu-mir-5134 mmu-mir-5135 mmu-mir-532 mmu-mir-5615-1 mmu-mir-5615-2 mmu-mir-5617 mmu-mir-5620 mmu-mir-5623 mmu-mir-5627 mmu-mir-6236 mmu-mir-6361 mmu-mir-6374 mmu-mir-6376 mmu-mir-6538 mmu-mir-6541 mmu-mir-6546
mmu-mir-681 mmu-mir-6900 mmu-mir-6907 mmu-mir-6912 mmu-mir-6914 mmu-mir-6915 mmu-mir-6927 mmu-mir-6928 mmu-mir-6930 mmu-mir-6937 mmu-mir-6951 mmu-mir-6957 mmu-mir-6961 mmu-mir-6963 mmu-mir-6965 mmu-mir-6967-1 mmu-mir-6983 mmu-mir-6992 mmu-mir-6999 mmu-mir-7001 mmu-mir-7002 mmu-mir-7009 mmu-mir-7012 mmu-mir-702 mmu-mir-7021
mmu-mir-7022 mmu-mir-7024 mmu-mir-7035 mmu-mir-7037 mmu-mir-7038 mmu-mir-7042 mmu-mir-7044 mmu-mir-7047 mmu-mir-7059 mmu-mir-7063 mmu-mir-7069 mmu-mir-7081 mmu-mir-7084 mmu-mir-7085 mmu-mir-7087 mmu-mir-7118 mmu-mir-7119 mmu-mir-713 mmu-mir-721 mmu-mir-762 mmu-mir-7650 mmu-mir-7653 mmu-mir-7659 mmu-mir-7664 mmu-mir-7671
mmu-mir-8095 mmu-mir-8096 mmu-mir-8098 mmu-mir-8100 mmu-mir-8102 mmu-mir-8105 mmu-mir-8111 mmu-mir-8120 mmu-mir-874

Level 2: binding at a promoter supported by high-throughput data (110):
- mmu-mir-107
- mmu-mir-1306
- mmu-mir-130a
- mmu-mir-130b
- mmu-mir-146a
- mmu-mir-147
- mmu-mir-15a
- mmu-mir-16-1
- mmu-mir-1839
- mmu-mir-1894
- mmu-mir-1898
- mmu-mir-1902
- mmu-mir-1938
- mmu-mir-1958
- mmu-mir-1981
- mmu-mir-1b
- mmu-mir-219b
- mmu-mir-21a
- mmu-mir-223
- mmu-mir-26b
- mmu-mir-301b
- mmu-mir-3066
- mmu-mir-3076
- mmu-mir-3077
- mmu-mir-30c-1
- mmu-mir-30d
- mmu-mir-30e
- mmu-mir-3101
- mmu-mir-32
- mmu-mir-324
- mmu-mir-33
- mmu-mir-3473g
- mmu-mir-3618
- mmu-mir-423
- mmu-mir-5046
- mmu-mir-5114
- mmu-mir-5116
- mmu-mir-5121
- mmu-mir-5125
- mmu-mir-5618
- mmu-mir-568
- mmu-mir-6345
- mmu-mir-6391
- mmu-mir-6407
- mmu-mir-6418
- mmu-mir-6769b
- mmu-mir-687
- mmu-mir-6896
- mmu-mir-6899
- mmu-mir-6902
- mmu-mir-6904
- mmu-mir-6905
- mmu-mir-6908
- mmu-mir-6911
- mmu-mir-6920
- mmu-mir-6921
- mmu-mir-6922
- mmu-mir-693
- mmu-mir-6952
- mmu-mir-6953
- mmu-mir-6960
- mmu-mir-6967-2
- mmu-mir-6970
- mmu-mir-6971
- mmu-mir-6979
- mmu-mir-6993
- mmu-mir-6994
- mmu-mir-6998
- mmu-mir-7006
- mmu-mir-7011
- mmu-mir-7020
- mmu-mir-7034
- mmu-mir-7046
- mmu-mir-7049
- mmu-mir-7050
- mmu-mir-7052
- mmu-mir-7054
- mmu-mir-706
- mmu-mir-7060
- mmu-mir-7061
- mmu-mir-7067
- mmu-mir-7068
- mmu-mir-707
- mmu-mir-7073
- mmu-mir-7075
- mmu-mir-7077
- mmu-mir-7078
- mmu-mir-7089
- mmu-mir-7090
- mmu-mir-7092
- mmu-mir-7116
- mmu-mir-719
- mmu-mir-7213
- mmu-mir-7219
- mmu-mir-7225
- mmu-mir-7237
- mmu-mir-7658
- mmu-mir-7660
- mmu-mir-7669
- mmu-mir-7674
- mmu-mir-7675
- mmu-mir-7676-2
- mmu-mir-7a-1
- mmu-mir-8090
- mmu-mir-8101
- mmu-mir-8103
- mmu-mir-8104
- mmu-mir-8106
- mmu-mir-8107
- mmu-mir-8118
